MP_ABNORMAL_MIDDLE_EAR_OSSICLE_MORPHOLOGY
Mus musculus, MSigDB 2026.2.Mm, Mammalian Phenotype Ontology

any structural anomaly of the three small bones of the middle ear

Exact source: MP:0005105

Members (56):
Gsc Smg9 Dlx1 Nkx3-2 Otx2 Foxc2 Gata3 Dusp6 Eya1 Enpp1 Prrx1 Scube3 Nog Psph Dlx5 Pax8 Hoxa2 Ror2 Tcof1 Morc2a Six1 Fgfr1 Tnfrsf11b Pitx1 Traf6
Gas1 Dlx6 Tfap2a Naglu Tbx1 Chd7 Gdf6 Brd2 Hoxa1 Tshz1 Foxi3 Msx1 Emx2 Pou3f4 Rara Kl Ank Nisch Hmx1 Pbx1 Ece1 Gbx2 Bmp7 Hapln1 Isl1
Ednra Pou3f3 Prkra Fbxo11 Dlx2 Fgfr3
